Organism: Mus musculus
Source: Mouse Genome Informatics, Mammalian Phenotype annotations of single-gene genotypes

Genes whose perturbation gives this phenotype (1):
- Crb3 (crumbs family member 3): Crb3<tm1.2Bmar>/Crb3<tm1.2Bmar> PMID:24164893; Crb3<tm1.2Lprs>/Crb3<tm1.2Lprs> PMID:26631503

Phenotype: fused small intestinal villi
partial or complete fusion of the tiny hair-like projections which protrude from the inside of the small intestine and contain blood vessels that capture digested nutrients that are absorbed through the intestinal wall
Identifier: MP:0014080
Synonyms: intestinal villous fusion; intestinal villus fusion
Parent terms: is a abnormal small intestinal villus morphology
